GO term: heart looping
Species: Rattus norvegicus
Database: Gene Ontology annotations
Description: The tube morphogenesis process in which the primitive heart tube loops asymmetrically. This looping brings the primitive heart chambers into alignment preceding their future integration. Heart looping begins with dextral-looping and ends when the main regional divisions of the mature heart and primordium of the great arterial trunks become established preceding septation.
Identifier: GO:0001947
Synonyms: cardiac looping
Parent terms: is a embryonic heart tube morphogenesis; part of determination of heart left/right asymmetry
Aspect: biological process
Evidence codes: IBA biological aspect of ancestor; IEA electronic annotation; ISO sequence orthology; ISS sequence or structural similarity

Genes annotated directly (7):
- Mef2c (myocyte enhancer factor 2C): involved in, ISS; ISO
- Tbx20 (T-box transcription factor 20): acts upstream of or within, ISO | involved in, IBA; ISO
- Smo (smoothened, frizzled class receptor): involved in, ISS; ISO
- Shh (sonic hedgehog signaling molecule): acts upstream of or within, ISO | involved in, ISO
- Sox17 (SRY-box transcription factor 17): acts upstream of or within, ISO | involved in, ISO
- Zic3 (Zic family zinc finger 3): acts upstream of or within, ISO | involved in, ISO
- Mical2 (microtubule associated monooxygenase, calponin and LIM domain containing 2): involved in, ISS

Genes annotated directly: acts upstream of or within, ISO (31):
Arl13b, C2cd3, Cfc1, Cited2, Fgf8, Gja1, Hand1, Hand2, Hif1a, Ift172, Ift38, Ift52, Ift57, Kdm2a, Kif3a, Lbx1, Lrp6, Mib1, Nkx2-5, Nodal, Noto, Ovol2, Psen1, Smad3, Srf,
Stil, Sufu, Tbx3, Tmed2, Wnt3a, Wnt5a

Genes annotated directly: involved in, IEA; ISO (14):
- Ccdc39 (coiled-coil domain 39 molecular ruler complex subunit)
- Ihh (Indian hedgehog signaling molecule)
- Gata4 (GATA binding protein 4)
- Ccdc40 (coiled-coil domain 40 molecular ruler complex subunit)
- Mesp1 (mesoderm posterior bHLH transcription factor 1)
- Dvl2 (dishevelled segment polarity protein 2)
- Dvl1 (dishevelled segment polarity protein 1)
- Nphp3 (nephrocystin 3)
- Dnaaf19 (dynein axonemal assembly factor 19)
- Aplnr (apelin receptor)
- Notch1 (notch receptor 1)
- Foxh1 (forkhead box H1)
- Folr1 (folate receptor alpha)
- Vangl2 (VANGL planar cell polarity protein 2)

Genes annotated directly: involved in, ISO (6):
Asb2, Dll1, Dnaaf1, Eng, Notch2, Tgfbr2
